# TP53 (tumor protein p53) (part 4 of 11)

Organism: Homo sapiens
Source: GTRD 20.06
Method: at least one ChIP-seq meta-cluster of the factor in the promoter, -1000 to +100 bp from the transcription start site

Bound genes, continued:
CHRNA6, RPUSD3, PSMB2, EEF1A1P45, ENSG00000273712, SPIB, RMI1, LINC00316, ENSG00000227862, FAM193B, MORC4, UFSP2, ENSG00000234832, LRRC1, ENSG00000279378, TIRAP-AS1, PSMG1, PBX2, MYO5B, PSMC3IP, NME7, CENPC, ENSG00000238018, ENSG00000253913, IL27RA,
CDK5RAP3, ZNF317, UBE2QL1, ATXN7L3, PLEKHM1, ENSG00000267375, ENSG00000228700, ENSG00000279641, AL137071.1, ENSG00000272989, ENSG00000259064, PARPBP, IDH3B, ZNF764, PRR12, RPL7P50, FUT4, LINC01210, ZNF551, SLC16A6, KIF17, WHSC1L2P, ENSG00000228141, AC115618.2, ENSG00000120709,
ENSG00000220666, ENSG00000277324, ENSG00000241146, EIF4EBP1, COL19A1, ENSG00000279164, C10orf88, TG, PINX1, ENSG00000242444, PURPL, LINC02569, CEP128, ENSG00000282206, C22orf46P, MGAM, USP46, ABLIM3, PPIL1, MED9, CUTA, AC007610.2, DNTTIP2, RNU6-682P, ENSG00000223429,
H2AC21, MRPL28, TSPY26P, LOC105372107, NEB, LINC00445, HAUS7, ADCK5, CEP83, ERCC4, MRPS24, C14orf132, AC011773.1, ZNRD2, GAL3ST3, NGEF, MIR4522, LRRC14, CFAP161, SAMD11, AGPAT4, RPL21P61, ENSG00000237402, LINC02761, ZNF75A,
XDH, AC005632.3, CACNG7, BICRA, CCM2L, GAS2, ONECUT1, ENSG00000269755, ARHGAP26, AC027237.4, SNORD114-9, ISG20, CCDC86, OR4K2, ZNF365, ENSG00000274915, ARAP1-AS2, OR7E85BP, GTF2E1, RNU6-831P, GPBP1L1, QKI, KASH5, ICMT-DT, IFRD1,
H2AC6, PIK3C2G, RN7SL580P, CHAC2, DNAH17, OLFM3, RPLP2, INHA, RNU6-612P, FMNL2, LINC02028, RAB40C, ENSG00000273537, RPA2, FUT5, GCC2, SNORA17A, LINC02210-CRHR1, SCUBE3, AC025822.2, DUSP26, RNU4ATAC12P, MAN1B1-DT, TMX1, GJA9,
ENSG00000228918, SNORA38, LOC100419977, EGR1, STK24, NAXD, PCDH10-DT, H1-4, RPL32P18, ENTPD8, RN7SL738P, KISS1R, IGHV4-34, SLC25A16, XPNPEP1, RN7SL513P, ENSG00000231265, CATSPER4, SOX14, PSG4, LUC7L2, PLA2G6, LOC124900559, ENSG00000265257, TTC21B,
CCDC163, S1PR2, AP001266.1, LOC100505942, FBXO4, ENSG00000274874, GMDS, ENSG00000257539, AL136131.3, GDPGP1, TAFA3, LINC02014, RHCE, P2RX6, ENSG00000236773, ZNF735, SYPL1P1, ENSG00000228624, RAB15, PCYT2, RNU7-186P, KRTAP8-1, IGFBP3, AP001599.1, FMO9P,
AL391069.3, MRPS18B, AC092071.1, AC112236.2, SMIM29, ENSG00000198618, RN7SKP260, LOC100420403, ENSG00000263050, MIR4510, OXTR, SLC25A25, ENSG00000257723, MIR6076, RPL21P125, AC006487.2, PORCN, ABCC1, FAM124A, ENSG00000255835, AC026770.1, COPE, PLOD1, NEURL4, XPO7,
ENSG00000270330, ADGRV1, RPS17P7, CTTN, OR56B1, NHS, ATXN7L3B, ENSG00000270067, AMPD2, CBL, TFB1M, NOL4L, RN7SL838P, CENPS-CORT, GRIN2D, SDR42E1, AC244453.3, SNORD2, HCK, CKAP2-DT, ENSG00000247735, WIZ, GOLGA5, CABYR, LSM11,
ENSG00000254106, ZNRF2, TCF24, ENSG00000259320, IGKV2D-40, ARHGAP45, ENSG00000224723, WDFY3, BRSK2, ENSG00000214975, ENSG00000261220, PTPN9, TDRD5, SPAM1, RPS27A, ADCY4, ENSG00000259130, MAP3K2, LRP4-AS1, AC064874.1, AOC4P, PRRC1, INAVA, GALNT17, WDR93,
ZCCHC8, HBP1, CREB3, PGAM5, ZSCAN9, LZTS3, ENSG00000258665, RPP14, WDR91, GAD2, LOC124900521, AC090948.2, SOS2, IGF2BP2-AS1, MSL2, CANT1, GGA1, LOC651644, RN7SL807P, TRAPPC12, AP001893.1, B3GNT9, RPSAP31, LOC105377858, MBLAC2,
CRYBB2P1, TLE1, GALNT4, SDK2, WNT4, NDUFS6, NOP16, POLR1B, RBMS3-AS3, AC096564.2, ENSG00000248092, PIP4K2C, PLA2G12A, ABL1, AP004609.3, ITGAL, IFT70B, STAT2, ENSG00000182257, RPL21P78, CCDC116, AC004875.1, AL157762.1, ORC6, ZNF85,
ANKRD19P, EML6, AL050403.2, MIR6504, MINK1, FO680682.1, UPB1, LINC01933, MED20, ZNF410, TMPRSS7, GPBP1, GCSH, INTS5, ABTB1, ENSG00000205754, LINC02901, ZFP3, AC006296.1, TRMT10B, ENSG00000220412, LOC100533729, GRHL2-DT, ENSG00000259286, TRPV3,
MGST1, ENSG00000279711, LMNTD2-AS1, SENP5, ZFYVE28, GNA12, MAP2K6, CREB3L1, ENSG00000283277, ENSG00000255872, SERPINB8, AL627443.1, INCENP, SNORA51, AF111169.3, ZNF140, AC025521.1, CYP27B1, WWC3, CYFIP2, SAP18, CSRP1-AS1, KLLN, AC008687.3, LRRC74B,
CAPN12, ANO1, TRIM7, NAE1, IFI27L2, CPEB1, RPS20P31, RFWD3, CACNG6, MAGI3, PES1, REV1, TCF15, ATP6V0E2, CAVIN3, ITSN1, SMG8, TUBG1, MOV10L1, NDUFA10, PPP1R12A-AS1, MIR7977, MYLK, THAP7, ENSG00000279901,
AC016722.3, COL6A5, MIR98, PLPP4, NEPRO-AS1, OMA1, BCDIN3D, MTFMT, COL23A1, AC009041.4, CD74, ITCH, LOC100421116, E2F3, TNFAIP3, IL22, LINC01873, RN7SL160P, LOC100289206, RPL23AP37, ANKRD1, ENSG00000251079, PNMA2, ENSG00000279971, TRBV21-1,
DNAAF4-CCPG1, GOLGA7B-DT, MRPL24, LOC101927253, URM1, TLCD5, LOC646012, MMAB, U73169.1, ADAMTSL5, GATC, UBL7-DT, LRRC8A, PABPC4, AC015936.2, THOP1, ITFG1, ENSG00000260479, RPL5P11, SLC39A1, SNAP25, RBM34, ENSG00000255182, ENSG00000267786, RN7SL127P,
DLG5, CA5B, CCL2, TP53I11, LINC01960, TRNP1, STRIP2, ENSG00000279816, GLTP, ESYT3, AC008494.3, LINC01145, EIF2AK3, MTATP6P2, OGFOD3, TRIM24, DOK5, SNORA72, PRKACB, PCGF6, ENSG00000255054, AC005104.1, LOC101927164, P4HA3-AS1, AC010326.3,
ENSG00000267325, PRR18, ENSA, AF106564.1, COQ7, SIX1, SNRPEP8, AC008406.3, MCTS2, RNA5SP190, MIR135B, LINC03016, ZNF205, UGT1A7, ENSG00000271200, CRBN, ARPC2, RPL36P7, ST13, ENSG00000280311, MIR6503, NXNL2, A2MP1, HGS, AC010997.5,
COMMD2, ENSG00000241990, A2M-AS1, SHMT2, TNFRSF9, AC091271.1, ANKRA2, CYP24A1, RPL31P21, NR1H5P, MAB21L3, RN7SKP288, ENSG00000272476, AL031281.2, ENSG00000231207, ENSG00000237663, RNU2-45P, AL365356.4, SNORD27, STRA6, IFITM4P, ENSG00000225170, AGR2, EIF2S3, CPNE3,
IGLL5, OAS3, CD79A, BCL2L2, CIMIP2C, RPL27P2, ENSG00000179342, FXYD3, PTRH2, MGARP, ZNF783, HOXC4, CCPG1, ENSG00000228034, SSC4D, RRBP1, SMCR8, SULT1C5P, PMPCA, PLCH1, DMC1, ENSG00000242816, ENSG00000263293, ABCC8, PSTPIP2,
DCC, CDC42EP3, GMNN, RPIA, ENSG00000259579, ZMYM3, TMEM117, ANKRD13C, IGSF6, ENSG00000238164, LOC124902573, AC092687.2, SPEF1, LOC101929577, PCDHB8, LINC01471, AKAP8L, LAPTM4B, C8G, TILRLS, ENSG00000224093, IQGAP3, NME2P2, AL583810.2, TRIP12,
ENSG00000248458, ADGRB1, MDC1, CEP170B, RTTN, AC010894.3, NKPD1, ENSG00000241907, AC092118.2, CNTN5, AC011498.3, MID2, RBM11P1, ADRM1, RPS18P12, CPPED1, ENSG00000255276, PARP10, LOC100289230, MIR3936HG, RDH16, LINC02130, OSM, AC136475.2, AC005537.1,
RRS1-DT, FGD4, PDCD2P1, USP6NL, TMF1, SLC30A3, MSL3, AC068675.1, DOK7, KCNQ1DN, LINC00589, MUTYH, AC004839.2, AC021736.1, IGFL3, TTC34, ENSG00000230614, RHCG, AL078605.1, CDC42EP4, JUP, DSG3, CCNG2P1, FNIP2, ENSG00000258446,
LINC02889, FOSB, RPS11, GNL3, CCDC83, BEND7, ENSG00000273179, AC058791.1, MIR3116-1, C6orf136, CEP20, ENSG00000228274, AL136964.1, ENSG00000230626, SEC23A, RPS27AP12, MIB2, AL592166.1, STRN4, ENSG00000237601, DSG2, ENSG00000270896, LINC01139, ENSG00000279448, ENSG00000231293,
SLC26A6, MFN2, AC009229.1, AFP, ENSG00000237423, USP51, KILH, ENSG00000266036, ZNF668, AC024575.1, KLRF1, DOCK9, TLNRD1, ENSG00000223836, UGT1A13P, ZNF814, ENSG00000227201, MYEF2, UBE2D2, SLC22A16, SNTG2, AL162727.1, RGS13, AL162171.1, HECA,
ENSG00000278324, MIR4452, H2AZ1, PTGES2-DT, TLK1, FGF11, TBC1D10A, ABCA4, ENSG00000244295, LINC02453, STXBP4, NONO, AC018904.2, KLF16, ENSG00000253879, ENSG00000266013, GADD45B, RPS2P20, ADSL, ALPK2, OSBP, TMEM187, TARS2, RPL38, RPL26,
CCR10, ENSG00000248503, SCO1, AC104823.1, ENSG00000224071, ENSG00000251635, TSKU-AS1, AC015813.4, AC104564.3, ENSG00000271880, STRN, IFT140, TUBAP10, PPP2CB, MED25, TBC1D8-AS1, LINC01812, AC091544.4, FAM87B, LSM1, IGFL1, AL354861.2, ANPEP, PLCG1-AS1, PLAAT2,
CCDC159, SPHK1, GINS1, Z99289.2, CDS2, LINC01356, RRP15, B4GAT1-DT, ENSG00000231744, MTBP, RNU6-102P, VPS45, DDX11L17, PLEK, ENSG00000142539, HMMR, PMVK, AC009053.2, MLPH, AC011455.1, INPP5D, SART3, MRPL41, WDR47, SPN,
ZNF304, OR1X1P, RBMXL1, ENSG00000229140, DNMBP, REXO4, ENSG00000255864, LINC01819, AL021878.2, PSMA2, GRK6, HSD3B7, CHTF18, ENSG00000253549, SDC1, WTAP, AC021979.2, NSUN5P1, GLDN, RPS15AP20, TYMP, DDX20, MSLN, ENSG00000257488, AL121992.2,
AC004771.3, ENSG00000235010, TMEM125, SCGB2A1, AK6, CAPN10, IFITM9P, SNORD56, CCL18, LOC101927375, NRXN3, ENSG00000251161, TMED9, ENSG00000204791, TRMU, TRIM36, EIF4A1, GAR1, PLA2G2F, S1PR5, ENSG00000256073, LOC101927687, ENSG00000260488, TMEM59, CDH7,
CLCNKB, ADAM29, AC138466.1, RN7SKP239, LINC02139, MAMDC4, CMTM2, TMEM82, FOXD1, MLEC, RPL21P19, TSHZ1, STRADB, AC008655.2, CD63-AS1, HMGB1P35, ENSG00000223452, SCAF11, ENSG00000239332, TAMM41, SCARNA20, CHSY1, CD69, ENSG00000243828, OCEL1,
TMEM203, GGNBP2, RNU6-387P, PTDSS1, PHLDA1-AS1, TOX2, PTGER1, AP001363.2, FNDC3A, CDH2-AS1, AC005391.1, MIR635, VEGFA, AAR2, ENSG00000253477, LOC102724019, PCOTH, ENSG00000240121, RPS6KA3, PAQR5, LOC124904137, AC104564.2, ARV1, FGF5, ENSG00000264971,
CDK5RAP1, ANKRD20A11P, SYNM, ALOXE3, ENSG00000249421, MRPL22, AC073657.1, RASAL3, 7SK, CAMK2B, PDF, C11orf68, MORN3, LOC105372061, DLG2, PROSER2, RTN4R, ENSG00000271888, ITGB3BP, ENSG00000280252, RNU7-48P, DTX4, MTND5P11, NEK6, DDAH2,
TMTC3, CNTLN, SAPCD1, NDUFB4, RN7SL50P, ALPL, TRANK1, ATP5PD, ARRB1, BANF2, RPL23AP57, ENSG00000251159, TMX2, FBXL3, RNU6-926P, TMEM52, ENSG00000251550, HISLA, ENSG00000269019, SYT3, A1BG-AS1, ZNF385D-AS2, MIR8073, RPL3, C10orf90,
SUGT1P4-STRA6LP, MIR4670, AC011498.1, FAM234B, ZBTB12, RWDD2A, EXOC6B, ARL14EPL, RNA5SP324, ENSG00000218586, ENSG00000231018, AL357033.3, RICTOR, RAD23BP1, DNAJB6, SCARNA15, SAXO4, NTAN1P3, PRDM6, KRT8P49, AC137579.2, FBXO3, ENSG00000258544, MEX3B, KARS1,
ABCG2, LILRP2, ENSG00000223503, AC010531.3, ENSG00000283052, RPS13P3, H1-5, RABGEF1, ENSG00000280537, ABHD3, DZANK1, ENSG00000242358, GABBR1, CORO1C, ENSG00000204860, FBP1, EEIG1, CLDND1-AS1, LINC03048, AC010976.1, AC134043.2, RBPMS2, NCBP3, PRRX2-AS1, CPSF2,
ENSG00000220347, PDSS1, TRBJ1-1, EEF1D, MMP19, EPHB4, AC000403.1, HLA-V, YES1, ITGA6, ENSG00000254713, ENSG00000253294, NKAPP1, USP4, IPO11, PAFAH2, ENSG00000250929, ENSG00000169084, PEX1, SERPINB13, PPDPFL, KLF5, TUBBP1, ENSG00000249112, LGI3,
NIPA1, ROCK1P1, ENSG00000244321, ENSG00000223653, TUBA3FP, PLEKHS1, HDAC1, CEACAM21, SMAD2, FAM216A, BMP2K-DT, ADGRF5, BAALC, RUFY3, ENSG00000267120, MIR548AR, DNAJC9-AS1, PARD6G, ALDH4A1, CLSTN2, LOC392266, AC067956.1, SNX9, RNU7-134P, TPO,
AC006460.1, IGFN1, AC073115.1, ENSG00000219163, PPM1J, AC005625.1, TMEM132A, AL022315.1, SLC25A45, OTUD5, AFMID, FGF8, GSX2, RNU6-754P, HNRNPA1P29, AC068790.2, WFDC21P, AL133297.1, NR4A2, DCAKD, TRIM8, C11orf98P3, ENSG00000244286, ENSG00000279608, NIPA2,
ENSG00000280061, SRP72, ENSG00000230415, MIR210HG, POFUT3, MACIR, AC010325.2, RNU6-1231P, LINC01914, RN7SKP105, MT-ATP8, ENSG00000269896, PRSS3, SPACA5, LINC00494, SNX29, IFT88, ENSG00000176882, AP002815.1, IL7, CLUHP3, AL118558.4, BBOF1, ANP32E, AC078828.1,
LOC375196, PSG3, AC092447.4, RPS16P4, PRKCI, ENSG00000283511, MRLN, SMYD5, ENSG00000273724, ARPC1A, AC104664.1, PI4K2A, WDR24, ENSG00000251234, OXLD1, LINC02784, ABCA17P, MARCKSL1, TRIM39-RPP21, ENSG00000229401, C20orf144, EXOC3L4, CNOT6L, ENSG00000271631, TMIGD3,
HMGXB4, RPL13AP21, BARX1-DT, LOC105378305, ATP5F1E, SNX14, LEFTY2, MOCS2-DT, SLC61A1, MIR4733, PSEN1, TRPC4AP, LINC00881, TPP2, CDH18, SHQ1, PPP1R13B-DT, LOC107983981, SMIM10, CC2D1B, PHTF1, AGPAT2, AC002456.1, ENSG00000228201, NHLRC4,
MMP8, PRKCQ, KCNN2, ZBTB10, B3GAT2, RNU6-218P, UBA52, LNCMB1, SLC1A2, CWC27, SKI, ENSG00000280187, PPP1R26, LOC100421142, TRBJ2-6, LOXL2, EPPK1, AC007608.2, LINC01770, AC003982.1, ARPC4, PRAC2, KLHL21, AC093620.1, DALRD3,
AC073896.4, ENSG00000279953, AC018638.7, AS3MT, AC073046.1, OAF, ENSG00000224086, BX088723.1, AC020905.1, ZFP37, SLC19A1, ENSG00000277099, CCDC127, ENSG00000259475, ENSG00000272259, IRF9, LINC02539, TYR, KLHDC1, KRTAP1-5, BRD3, MT-ND1, ENPP6, RNU6-665P, CNOT9,
MIR572, ENSG00000279631, NR5A1, ARPC3, ENSG00000279135, ENSG00000233070, FAM177B, VTRNA1-1, ENSG00000254835, AC108673.2, KRT2, ACTR1A, AC096947.1, Z99774.1, LRP1, AC007527.1, ENSG00000279161, TP53I13, SERPINH1, ASMER1, ZNF143-AS1, MXD4, ENSG00000269388, AC083900.1, ELF1,
ENSG00000274760, NAAA, ST3GAL2, PLD3, ORAI3, URGCP-MRPS24, KDM3B, CRACDL, CCDC110, HEATR6, EIF3J, PGLS-DT, WAS, SMNDC1, ZNF436, NOL8, OR10Q2P, AL357558.1, CCNB1IP1, COX6B2, AC004054.1, AC067750.1, NFE2L1-DT, ENSG00000268510, ENSG00000256661,
AP002770.1, GDA, GCNT2, ENSG00000250968, AL450322.1, PLXNA1, ZSCAN5A, NPHP1, RNY1, ALKBH4, RP1, BCRP8, FRAT2, RUBCNL, NBEAL1, ATP8B1-AS1, ENSG00000232465, ENSG00000224066, ENSG00000226659, ERLIN1, ENSG00000268975, AC090912.1, PTCSC2, CTNNBIP1, NKIRAS2,
SLC15A3, WEE1, CCDC24, RNU6-1105P, UBQLN2, NEDD9, GLRX3, SFTA1P, AC001226.1, AC005261.2, RPL19P21, AC090952.2, LINC00877, PPP2CA, COL24A1, AC124016.2, INPPL1, RFC1, SOWAHD, TAX1BP1-AS1, NRBP1, TRAV33, TBATA, LOC124900443, AL512310.9,
AP2S1, KIF23, RN7SL732P, SCLT1, HOXD3, SNORD88B, MIR1295B, ENSG00000253242, LOC124900363, B4GALNT2, BCYRN1, ARHGAP21, AL356859.1, AC016542.1, SRRM2-AS1, PIK3R2, ENSG00000262730, ENSG00000245330, MIR4737, PPIL4, AL139099.4, DDX41, ENSG00000249967, LOC100420186, RN7SL516P,
SEM1, PAK4, NEFL, IL6, POLR2C, AC096577.1, ENSG00000274702, ENSG00000201592, RAB33B-AS1, H2BC9, KCTD2, KCNQ1-AS1, ANAPC1, SIL1, ENSG00000111850, NRAV, CYP2W1, ENSG00000230515, TP53, PSAT1P3, RNY3P15, PACSIN3, SMAD9, COLCA1, AL662791.1,
ATP8B4, ENSG00000270562, AFF2, FERRY3, KAAG1, ENSG00000248113, PAXIP1, DNAJC22, UGT2B7, CD82, CCDC157, RNA5SP85, PIGQ, AC080188.1, C10orf67, LINC01630, TRABD-AS1, PIK3CA-DT, HINT1, CUL2, ENSG00000258957, CDX2, CSRNP1, ENSG00000279965, ENSG00000198857,
CCER2, COPZ2, ENSG00000275944, ZNF816-ZNF321P, RN7SKP123, FEZ2, LOC105377134, NIFK, ENSG00000256237, AGO4, ZNF473, AC023908.1, LOC105371773, ENSG00000228218, TIAF1, SLX4IP, BBS4, SLC11A1, AC103691.1, OPRM1, AC105020.5, NAALADL2, HCG25, JOSD1, SLC1A2-AS1,
RN7SL635P, SIRT7, MSL1, SCN7A, COG8, ZHX2, WDR31, SAV1, H3P41, TOB1-AS1, PPP2R3B, PPP3CA-DT, NPIPB8, NUDT6, H3P45, RPL31P4, RPL34P9, ENSG00000253438, ENSG00000241621, PITX3, AC017100.1, EFEMP1, ENSG00000279722, APBB1, SH2D1A,
ENSG00000259349, IRF5P1, MEF2C, DAAM2, ENSG00000123870, MIR4305, AL451047.1, KRT86, LOC100506405, DENND5B-AS1, LOC105375924, CCDC167, SLC39A9, PAIP1, OPN5, LOC105371956, ENSG00000232487, SDF4, AC114489.1, JMJD7-PLA2G4B, SEMA4F, IL2RG, NTM, AC008443.4, EPIC1,
MAP7-AS1, AL160408.3, ENSG00000280473, RN7SKP85, IGHV3-29, SMIM2-AS1, AC114321.1, CXXC5-AS1, KRT5, GSK3B-DT, CSH2, ENSG00000250437, ENSG00000140650, UBN2, GRB2, ZFP2, ZNF420, PITPNM1, GTF3C1, LOC124901449, AC092590.1, GLG1, LINC01963, AP000942.2, ZNF518A,
TSPYL2, CDK5R1, LRP3, PCDHB7, CAP1P2, MAFG-AS1, AL683887.1, AC027277.2, G6PC3, SLC6A6, GPR35, ENSG00000228430, CFAP58-DT, SHC1, HSPA5, FLYWCH1, PIN4, LINC01116, ENSG00000273015, ENSG00000206549, UIMC1, AC106871.1, KLHL2, ENSG00000250692, FAM86HP,
TFCP2L1, ENSG00000235790, MIR4662A, RNU6-740P, GRIK1-AS3, ENSG00000237848, CSF3R, CDC16, LRRC39, ENSG00000232787, MTCH2P4, EOLA2, AC020922.4, ENSG00000227243, LRIF1, ENSG00000238842, PODNL1, NKD1, ENSG00000238141, GAS7, IL20, AC245014.1, AL450468.2, PANDAR, PTPRD,
CFAP58, UNC5A, MIR624, AC010618.2, RPRD1A, BRCA1, ACP6, STRA8, PDXDC2P, RHOQ-AS1, TPRN, SNORD35A, RPL27A, BCL2L10, PSMD8P1, TLE5, AC116312.1, ENSG00000255508, AC096666.1, AL008718.2, ITPRIPL2, UCHL3, ST6GALNAC1, ENSG00000230555, RNASEH2A,
KPNA2, ST7-AS1, TTC41P, SELENOS, ENSG00000276426, IGFBP2, ZZZ3, CAMSAP3, STK31, PTPRG-AS1, AL353747.2, DDX11, LLGL2, AC010907.1, PRR11, LOC101928450, GMPPB, OR1A1, EML4, CDC42SE1, ENSG00000278045, GPR19, KALRN, AC090193.1, DDX49,
LOC101929494, AL358472.4, CR559946.2, TMEM52B, PSMD10, GORASP2, TRIM29, ENSG00000226976, NUDT13, ENSG00000250778, MIR5190, MLLT6, RPS27, LPAL2, LRRC8E, TUFT1, AXIN1, CDH24, ENSG00000169093, AP000640.1, LOXL1, JADE3, MAPK9-DT, LMLN, PKP1,
AC092747.1, CD300LB, ENSG00000281311, ENSG00000230695, RNU6-1032P, RIF1, RNASE12, AC006511.4, LINC00601, RNA5SP372, DXO, C1S, LRRC4, AC093010.2, ENSG00000278400, SNORA77B, FGFBP2, LINC00571, PCDH11X, AC105384.1, SPATS1, DUSP12, TASP1, C1D, RBM15B,
SNORA5C, CYLD-AS1, RN7SL761P, AL442128.2, PRICKLE2-AS1, PPP1R16B, C5orf34, ENSG00000227295, PTPN14, EIF5, AL162431.1, KLF11, ZNF276-AS1, PGM3, ENSG00000223935, RNU2-41P, KANSL2, TRBJ1-5, CIROZ, B4GALT1, SLC71A1, SDF2, LINC00457, OSGEPL1, AC040936.1,
VSTM4, RNVU1-2, PGAP1, HRAT17, SNORD36A, ENSG00000249216, CCT6P3, GNG12-AS1, QSOX2, HERC6, LNCTAM34A, ENSG00000231625, CCDC69, TRAJ17, DYNC1H1, SHLD3, HSD17B7, AC007938.1, PRSS47P, NIN, RNU1-2, ENSG00000250091, PSD, ENSG00000230834, CACNA2D1,
MRPS27, PM20D2, HIKESHI, HAO2-IT1, SLC16A1, CFAP299, NRN1L, ROCK1, POLR2L, HLX-AS1, ENSG00000258427, ENSG00000249427, OR7E111P, GPAT4, HYI, GSS, MTRR, VRK3, SIAH1, LOC105369558, LZTFL1, LOC100419616, ZACN, RNU6-651P, HUNK,
C14orf93, PCDHGC3, ENSG00000253677, TIPRL, CENPK, NDUFA1, AFG3L1P, AC012506.2, EIF4E, ATF1, WWP2, ENSG00000244479, TMPOP2, PHF21B, ENSG00000263020, ARFGEF3, AP000233.1, ENSG00000227072, DAB1, P2RX5, DPM1, MIR1272, PGA3, AP001266.2, ENSG00000274823,
ACAT1, ENSG00000225329, S100A5, RNU6-1296P, LCIIAR, ENSG00000258955, STAT4-AS1, CFAP91, ENSG00000277967, IMP3P2, OSBPL3, LRRC58, CASC9, TGM7, ENSG00000203497, EMG1-1, MATN1-AS1, PCDHB9, ATP6V0A2, MTAPP2, ENSG00000249116, DAPK3, MIR4480, ASXL1, EPIST,
CD109, ENSG00000255983, AC087239.1, BCOR, LRRC8C-DT, ENSG00000236527, RPP25, CAPN8, ENSG00000265907, ORAI2, PLA2G4E, ENSG00000230607, LAMB1, RAD54B, ZNF475, LINC02843, RACGAP1, GCKR, LINC01191, LOC105379699, DNAJC21, ENSG00000264834, NOS2P4, AC022154.1, AC004528.2,
FBXO46, ANAPC7, AC009113.2, ANGPTL4, AL627230.4, NDUFS2, ADAM8, EPSTI1, GSTZ1, BACE1-AS, C1QTNF7, TONSL, ENSG00000279678, AL513327.1, IRF2BP2, KDSR-DT, IQCJ, YIPF2, WASIR2, MT-TM, PLA2G15, PRMT5-DT, ENSG00000214900, CFAP74, NOP2,
STK38L, ATP13A5, SHISA7, PLPP6, ENSG00000272269, UBC, NR1H2, MTA1, RNVU1-23, ST3GAL5, SPARCL1, AC016700.3, LOC101928782, OR8H2, ENSG00000225302, MAOB, LIMS1-AS1, LINC02372, ELOB, LINC00954, AC027682.3, AC090409.1, ENSG00000277941, STAG3L3, SYT6,
RAP1GDS1, IGHD1-7, JPH3, LINC02418, AC068790.6, ENSG00000254855, THAP12, AL513412.1, LHB, ATP8B3, SNORA64, ENSG00000248942, ENSG00000235514, MOB3A, REEP3, DDX55, ENSG00000273331, ENSG00000258392, ENSG00000267280, TBC1D4, AFF4, ENSG00000278773, ENSG00000216775, ENSG00000250727, ENSG00000259867,
LOC100420019, MIR4692, SPRED1, ARMCX4, KRT35, TRAF4, ZNF579, LOC105370921, SNORD52, CDC37L1, U2SURP, GALC, ENSG00000260282, SEMA3F, RPL7P52, NOA1, EFCAB11, MAP4K1-AS1, ENSG00000257341, MIR6855, C10orf53, FAM27C, HCG20, SOX2, KCNK1,
LMNTD2, ZNF785, PIN1-DT, PSME4, AL357054.4, ENSG00000273485, NUDT15, NTHL1, CACNA1D, PPT1, AP001453.2, IMMP1LP3, GPR101, AC006538.3, ENSG00000280326, IL17B, CLEC4E, COG6, LAMA1, ENSG00000280904, MAT2A, ACOT9, FER1L5, AC025766.1, HIBCH,
ZNF143, ENSG00000272298, ENSG00000261548, CLPSL2, ENSG00000254140, ENSG00000226131, MRI1, RAD18, DBH-AS1, ALLC, FAU, AC010504.1, ENSG00000246448, LOC124901612, RNF34, RBM22, FEM1B, ZNF778, AC093152.1, ENSG00000273637, ENSG00000259430, KDM1A, HTR2A, AL162408.1, RMND5B,
NAA16, MT-TG, AL365181.3, KRT23, TMEM259, TSPYL5, AC087289.5, ENSG00000266904, SLC26A1, HSPA5-DT, LINC02052, PPP1R9B, MMP16, SEPTIN8, BCAP31, PRPF39-DT, UGT8, TRMT10C, TM4SF4, AC136475.3, B3GNT3, YWHAZ, NEDD4L, GJD3, MIR6090,
ZNF282, ENSG00000279509, GSK3B, SYT8, ENSG00000213174, HERPUD1, PABPN1L, ENSG00000251363, ADH6, MAP4K1, FOCAD, GPRACR, ZNF611, NFAT5, AL731566.3, LINC00665, ENSG00000249936, RUNX2, SS18L1, DICER1-AS1, FAM220A, ZNF280A, RNASEH1-DT, DNAI3, GDPD5,
NEIL2, AP001178.3, ENSG00000260576, PDE1C, AC138028.6, HLA-B, ENSG00000263096, AC087500.2, AC074044.1, CIMAP1C, FBLN7, NOPCHAP1, OR4B1, ARHGEF17-AS1, TBC1D30, ZNF271P, SEMA6C, LINC00904, VASH1, ENSG00000248365, ENSG00000253133, LINC00845, DDX12B, EPS8L1, GIRGL,
AC080013.5, BARHL1, ENSG00000280178, RNU6-1115P, GH1, KCTD10, ZNF678, TMEM179B, BMP2, SIGLEC10, LINC01833, EXOC3L2, ENSG00000261458, AL807740.1, IDE, DCAF8, AP4S1, ENSG00000274310, DPY19L1, TDRD12, ENSG00000260274, RSAD1, DOCK1, DYDC1, RN7SL164P,
RN7SL39P, C1orf52, AC078795.2, ZNF549, AL162595.2, ENSG00000260943, FAM86DP, LOC105369187, ENSG00000269473, ENSG00000159712, ARHGAP40, AC079834.2, ENSG00000254450, POLR3C, NDUFA6-DT, ENSG00000279427, MIR941-2, ADGRA1, CDC42P1, PALB2, ENSG00000233656, FAM215A, CNOT12, SH3GLB2, MARK4,
LOC101927269, BLVRB, RNF128, CASP9, KAT14, DNAJC12, CMYA5, CYCSP5, ENSG00000275801, AC020658.5, IFNWP19, SERTAD2, ABAT, LSG1, GTF2E2, AL355802.3, C1orf21, RNU6-103P, ENSG00000253218, PPP1R13B, AP001267.2, ENSG00000270393, SLCO1B3, MIR762HG, MIR1915,
MIR99AHG, ANTXRL, METTL21A, PJVK, RNY4P14, TMEM128, ENSG00000253460, RFX5-AS1, LINC02860, QPCTL, NEURL1, SERINC1, ENSG00000235354, PCED1B-AS1, ENSG00000227028, DBNDD2, ENSG00000273596, AP5Z1, MAP3K13, EDRF1-AS1, PMEL, RECQL4, KRTAP10-7, SLC25A19, ENSG00000276675,
CEP43, KARS1P2, ZNF888, ENO1-AS1, AC211433.2, TRCG1P, ENSG00000232912, ENSG00000258082, SPIRE1, SOX7, CFAP90, RN7SKP248, ADH5P3, UCHL1, AC063943.1, S100P, EIF2A, ENSG00000232369, CCT6A, UBE2F, ENSG00000260848, ZNF774, ENSG00000229766, SLC39A7, AC136475.7,
ENSG00000251638, TCEA3, CDK2AP1, ENSG00000283023, CD72, ELAVL1, UBE3C, FHL1P1, ENSG00000227370, TRPV2, ENSG00000267852, P4HA3, CDC73, LOC730338, ENSG00000280046, MIR331, NSUN7, SEMA3B, PARP14, MED15P9, MCCD1, AC243571.2, ENSG00000253853, AL139246.1, ENSG00000224680,
SIK2, AC114488.3, RNA5SP55, C20orf141, AC105450.1, LOC124900256, TOGARAM2, ENSG00000239967, AL121890.3, HRCT1, MED15P5, RPL19P7, LOC100420027, CD9, TBC1D24, ATF3, RNA5SP194, ARL4D, ENSG00000279237, FIBCD1, RPL21P119, CCL17, MCPH1, RN7SKP91, ENSG00000267530,
RAPSN, ENSG00000266981, CARS1P2, LOC124900364, PCDHGA10, UBA2, RNA5SP249, ENSG00000267599, PRDM16-DT, ZFP57, ENSG00000254914, ARMC12, RNVU1-22, ENSG00000228507, CTSS, IL20RA, SSX2IP, ENSG00000234115, ENSG00000265316, ATP8B2, MRPS9-AS1, SLF1, ENSG00000277072, ENSG00000276089, RN7SL445P,
RPL19P9, MT-TH, NDUFS4, CSNK2A2IP, OSR1, ENSG00000237127, ENSG00000224988, ARHGEF3, ENSG00000226366, RUMY2, FOXK2, PTPN6, MFAP3, KLK2, SMARCE1P2, TARID, ENSG00000244573, LYSET, GRAMD2B, SKIDA1, DUSP22, TRIM35, LINC01849, HINT3, PTPN5,
ENSG00000220343, AC010547.2, LINC02654, UBE2R2, AL445183.1, ENSG00000275395, ENSG00000225978, LDLRAD4, ZNF445, NT5C, TRAV35, CCT3, ENSG00000282527, EEF1B2, ENSG00000205449, LOC124900230, PPP1R36, SPART-AS1, Z97205.1, AMN1-AS1, CHPF, RPL17P38, ENSG00000197376, MTND4LP21, JAGN1,
RPL37P9, TGFBRAP1, ENSG00000226370, RNASEH2C, PRPS2, KLF3, RAB22A, CIB4, RNU6-9, NRIP2, POLRMTP1, AC005342.1, AP000894.4, ENSG00000259826, DOCK6, PCSK1, RWDD3, ENSG00000196096, CDC5L, AC023310.4, ENSG00000238168, OGFOD1, AF038458.2, MBNL1-AS1, MUSTN1,
CR559946.1, OR4D6, AGBL5, AL662797.1, MED12, AC109597.2, ENSG00000270987, ENSG00000271536, SOX9, AL356489.1, AC117498.1, VPS51, PELO, SNHG20, PSG10P, GRK5, ENSG00000258253, ENSG00000262870, AC012321.1, ZNF503, ENSG00000267685, MORN2, VDAC3, PRDX5, SDK1,
TAF9B, OR7A5, HEBP1, CCN6, CITED2, ENSG00000214853, PLEKHN1, RBP5, ENSG00000257379, SSH1, AQP5-AS1, IL9RP4, TET2, KRT18P55, CCDC88B, ACO1, ELOC, RNU6-1117P, TMEM62, LINC01790, PHYKPL, PQBP1, ENSG00000259269, MIR550B2, AC006213.2,
RPS3AP7, LOC105372710, CSK, TAS1R3, H3C1, AC016907.2, ENSG00000269476, ZNF71, AC010336.1, CDK7, SNORA66, SLC25A21, ENSG00000276609, ENSG00000228702, AC007036.1, RNU6-1005P, RPL27AP4, LINC01134, ENSG00000245750, ENSG00000244065, RHOT2, NAPB, SLC8A1, SBK1, AC145207.2,
SNORD114-22, AP001107.5, ENSG00000230641, LPAR3, RASSF8, RPL7AP56, CNKSR3, CTLA4, LINC02958, ARRB2, SKIC8, ZKSCAN1, LOC124906348, ACCS, TMC7, AC069213.1, BIRC7, RNU6-709P, LIPT2, AHCYL1, CAMKK2, HOXC12, RITA1, RHOXF1P1, TSLP,
AL645608.5, EIF1AD, ENSG00000253720, BBLN, AC104534.1, AL445647.1, FNDC4, RN7SL18P, TSLIG3B, CARS1, POLR1H, RTF2, GZMB, LACTB, LSM3, GNA14, LOC124900409, RAB43, CCDC120, CSTPP1, AC012615.5, MT1M, RTN4RL1-AS1, NANP, ENSG00000261672,
MIR7845, URB1, FCF1, ENSG00000268295, PRANCR, ENSG00000259348, ENSG00000283108, FAM76AP1, TCF4, DHDH, MFSD2B, FAM157A, IL40, ZNF518B, DUSP16, ENSG00000262561, LINC01686, ENSG00000271395, KRI1, MTMR7, RAB2B, PGLS, STAG1-DT, AC003070.1, TINF2,
SERPINE2, LSR, COQ7-DT, MRPL15, ENSG00000232896, CD59, DOCK7, ASAH2, PCAT19, GDAP1, SLC9A9, MTARC1, AL596094.1, AC244034.2, PYCARD, MIX23, ENSG00000263620, MUL1, GATAD1, AC079610.1, ENSG00000267142, RN7SL832P, LOC101927020, LHFPL4, CACHD1,
ENSG00000247570, LIFR-AS1, FBXL22, PRKG1-AS1, ENSG00000275613, MIR4265, ENSG00000224944, CRISPLD2, TMED5, ENSG00000253653, PDZD11, MIDEAS-AS1, ENSG00000259869, RAB3IP, FOXA3, PET117, TIMM21, MIR518C, ENSG00000265342, AC005753.1, RPLP0P8, ATOX1, SHPRH, CDK12, ENSG00000259854,
NACC2, ENSG00000234304, AC022079.1, CABIN1, ZNF512, MIR4288, AC006159.2, KIAA1328, MIR3662, ENSG00000277830, HMGB2, TPCN1, AC090957.1, GRINA, ENSG00000280161, MIOX, ENSG00000254045, ENSG00000251196, HSPD1P10, AP003555.1, MIR302CHG, ENSG00000279090, STX16-NPEPL1, LOC101928008, CHMP1B,
ENSG00000228817, PIGA, ENSG00000271214, RPL6P28, RAB27A, AC100807.2, ZNF585A, CMTR1, AC005225.2, GLUD1, ENSG00000256377, TRMT1L, ENSG00000254124, AC006449.2, AGA, AL591503.1, ENSG00000242326, RPL10A, COCH, MOB1A, AC025442.1, IP6K2, MC4R, RXYLT1-AS1, TARBP1,
CDKN2A, ENSG00000277040, RNU7-56P, DNAJC25-GNG10, DHTKD1, ZCWPW2, GPN2, ENSG00000258074, MIR4470, FLJ40288, NEK3, LOC100506235, ENSG00000235316, AC010536.2, MKRN3, SPECC1L, LOC101927572, PAGE3, ZNF724, MIMS2, FABP5P3, IDI2-AS1, CNTN3, AC026191.1, OR6J1,
KLF4P1, ENSG00000145391, ENSG00000279581, ATP5F1B, PCGF2, MYL12A, SPOCK3, LINC02226, ENSG00000253481, AC027088.1, KDM5C, IL4R, ANKRD52, FLNA, RNU2-34P, LUCAT1, UQCRBP2, TATDN1, MIR6515, ENSG00000255128, AL136307.1, KF459542.1, ANXA11, ENSG00000254333, PER3,
ENSG00000197182, PIH1D2, BCL2L12P1, RPS18P6, MPDU1, GFPT2, LINC01376, TENT5B, UGT1A11P, ENSG00000265298, ZRANB2-DT, LINC03065, ENSG00000273025, RNU6-289P, ENSG00000103472, LOC105370047, MYO9A, ENSG00000257303, ANKS1B, LINC01260, WBP2, SERP1, HELB, AL050343.3, CHRNA5,
SGTB, SLC22A11, EIF4BP5, LBR, FERMT1, MRPS16, ENSG00000232799, RNU6-201P, GRB14, ENSG00000278050, BCAP29, NOP35P1, ENSG00000253963, ENSG00000270024, AC072039.2, EFR3A, DSCR8, TMPRSS15, RPGRIP1, ENSG00000224550, AL449983.1, SEZ6L2, PTPMT1, CLOCK, ACTR2,
GC, LOC124903255, ENSG00000244493, CHGB, ATP5F1CP1, GSDME, DNAAF6, ACOT13, FHIP2B, AC108025.1, CRKL, ABCB6, ZNF165, LOC102723324, PXN, RPL26L1, KRT6A, LINC01585, ENSG00000268858, ZCCHC12, IGLV4-60, AC010982.1, RPL15P4, HINT2, PLXND1,
LOC101928532, COPB2-DT, PARL, FAM171B, NT5DC2, UTP3, RNF223, FOLR3P1, NAT2, ADARB2, ENSG00000258674, MAP4K2, NT5DC1, ENSG00000270799, AC022001.2, MBP, KLRC1, ENSG00000279925, RAD23B, MIR4453HG, LINC01168, SCAND1, HMX3, SMOC1, PRKD3-DT,
FKBP1B, AC079336.4, ARHGEF26, CRNKL1, SNORD88A, YIPF4, SYVN1, ABHD10, NCAM1-AS2, BCAS2, HTATSF1, LINC01227, AC004917.1, AC110597.3, ENSG00000227702, FAM170B, PPP6R3, HIRA, NKX2-3, AHCYP7, MMS22L, SLC25A23, MIR8071-2, RNF32-AS1, TMEM179,
BCL7B, STXBP2, RPSAP4, ENSG00000268784, RPS2P28, CNEP1R1, ENSG00000277119, ENSG00000236686, FAM86C2P, ENSG00000248668, DCTD, ENSG00000272980, ENSG00000279332, LOXHD1, LINC00612, RRP7BP, ENSG00000250039, NCR3, AC010307.3, ATP6V1B1-AS1, ENSG00000260678, RPL32P27, HAND1, DEPDC4, SNIP1
